Organism: Mus musculus
Source: Gene Ontology annotations
Aspect: biological process
Evidence codes: IMP mutant phenotype

Genes annotated directly (7):
- Nkx3-1 (NK3 homeobox 1): acts upstream of or within, IMP (negatively regulates epithelial cell proliferation involved in prostate gland development) PMID:11002344; IMP (negatively regulates epithelial cell proliferation involved in prostate gland development) PMID:11839815
- Eaf2 (ELL associated factor 2): acts upstream of or within, IMP (negatively regulates epithelial cell proliferation involved in prostate gland development) PMID:17873910
- Cdkn1b (cyclin dependent kinase inhibitor 1B): acts upstream of or within, IMP (negatively regulates epithelial cell proliferation involved in prostate gland development) PMID:16014817
- Stk11 (serine/threonine kinase 11): acts upstream of or within, IMP (negatively regulates epithelial cell proliferation involved in prostate gland development) PMID:18381428
- Serpinf1 (serine (or cysteine) peptidase inhibitor, clade F, member 1): acts upstream of or within, IMP (negatively regulates epithelial cell proliferation involved in prostate gland development) PMID:12740569
- Wdr77 (WD repeat domain 77): acts upstream of or within, IMP (negatively regulates epithelial cell proliferation involved in prostate gland development) PMID:17032745
- Apc (APC, WNT signaling pathway regulator): acts upstream of or within, IMP (negatively regulates epithelial cell proliferation involved in prostate gland development) PMID:17363566

GO term: negative regulation of epithelial cell proliferation involved in prostate gland development
Any process that decreases the rate, frequency or extent of epithelial cell proliferation that contributes to the progression of the prostate gland over time.
Identifier: GO:0060770
Parent terms: is a negative regulation of epithelial cell proliferation; is a negative regulation of developmental process; is a negative regulation of multicellular organismal process; is a regulation of epithelial cell proliferation involved in prostate gland development; is a negative regulation of reproductive process
Regulates: negatively regulates epithelial cell proliferation involved in prostate gland development
